Gene list: protein localization
Species: Homo sapiens
Database: Harmonizome dataset GO Biological Process Annotations 2023
Description: Any process in which a protein is transported to, or maintained in, a specific location. (Gene Ontology, GO_0008104)
Link: http://amigo.geneontology.org/amigo/term/GO_0008104
Set type: biological process
Association: gene-biological process associations from curated gene annotations
Measurement: association by literature curation

Genes (352):
ABCA12 ABCD1 ABHD17A ACD ACTB AHI1 AKAIN1 AKAP10 AKAP11 AKAP3 AKAP4 AKTIP ANGPT1 ANK2 ANK3 ANKS4B ANO1 AP2A1 AP3B1 AP3D1 AP4B1 AP4E1 AP4M1 AP4S1 APEX1
ARCN1 ARF1 ARF3 ARF4 ARF5 ARF6 ARFGAP3 ARFIP1 ARFIP2 ARFRP1 ARHGEF2 ARL1 ARL11 ARL14 ARL17A ARL4A ARL4C ARL4D ARL5A ARL5B ARL5C ARL6 ASPSCR1 ATG13 ATG4B
ATG4D ATG9A ATG9B ATP8B1 AXIN2 BBS2 BBS4 BBS7 BICD1 BIN3 C17orf75 CACNG3 CAPN3 CAV1 CAV3 CBY1 CCDC120 CCDC68 CD177 CD74 CD81 CDAN1 CELSR1 CEP128 CEP250
CEP68 CLTC CNTLN COG3 COG7 COPA COPB2 COPZ1 COPZ2 CORO1B CPE CPLANE2 CROCC CSRP3 CTNNB1 CTSA CTTN CUTA DDX42 DMD DNAJC15 DNAJC19 DNAJC27 DOC2B DRD2
DUOXA1 DUOXA2 EGFR EHD1 EIF2D EMP2 ERBIN ERCC3 ERP29 ESAM EXOC8 FAM91A1 FBLN5 FCN1 FERMT2 FGF10 FGF7 FHIP1A FHIP1B FLNA FOXJ1 GGA1 GGA2 GGA3 GJA1
GOPC GPIHBP1 GRID2 GRIN3B GRPEL1 GRPEL2 HDAC6 HEATR5A HEATR5B HEG1 HERC2 HEY2 HGS HHEX HOOK1 HOOK2 HOOK3 HPS6 HSPA9 ID1 IFT22 IFT27 INSC IST1 ITSN1
JAM3 KIF13A KIF3A LAMTOR1 LAMTOR2 LAMTOR3 LAPTM5 LOC107984156 LRBA LRRK2 LYST MAL MAPRE1 MAPRE3 MARVELD3 MESD MFN2 MGAT3 MYO6 MYO7A NAPA NAPG NBEA NBEAL1 NBEAL2
NECTIN1 NGFR NIN NIPBL NPHP1 NPM1 NR0B1 NSF OCLN ODF1 ODR4 PACS2 PACSIN1 PAM16 PARD3 PARD3B PDCD6 PEX13 PEX14 PEX5 PEX5L PHIP PHYHIP PICK1 PRPF19
PRRT1 PTPRK PTPRU RAB14 RAB17 RAB18 RAB19 RAB1A RAB1B RAB20 RAB21 RAB22A RAB23 RAB24 RAB28 RAB29 RAB31 RAB32 RAB35 RAB38 RAB3GAP2 RAB43 RAB5A RAB5B RAB5C
RAB6A RAB6B RAB6C RAB6D RABL2A RABL2B RABL3 RAP2A REEP1 RIC1 RIC3 RNF26 ROMO1 RPGR RRAGA RRAGB RRAGC RRAGD RTP1 RTP2 RTP3 RTP4 RTP5 SAR1A SAR1B
SCFD1 SCFD2 SCG5 SEC13 SEC23IP SEC31A SEC31B SEPTIN14 SEPTIN9 SH3PXD2B SHROOM2 SHROOM3 SIL1 SLU7 SMURF1 SNX1 SNX13 SNX15 SNX17 SNX27 SNX31 SNX6 SNX8 SNX9 SPTSSA
SQSTM1 STK11IP STX10 STX11 STX12 STX16 STX17 STX19 STX1A STX1B STX2 STX3 STX4 STX5 STX6 STX7 STX8 STXBP1 STXBP2 STXBP3 SUMO1 SYNDIG1 SYNRG TBC1D13 TIMM17A
TIMM17B TIMM21 TIMM23 TIMM44 TIMM50 TLK1 TM9SF1 TM9SF2 TM9SF3 TM9SF4 TMED1 TMED10 TMED2 TMED3 TMED4 TMED5 TMED6 TMED7 TMED9 TNS4 TP53 TRIM23 TSC2 TSNARE1 ULK1
UNC50 UNC93B1 USH1C USO1 USP4 USP9X VANGL2 VCL VIPAS39 VPS13A VPS26A VPS26B VPS26C VPS29 VPS33A VPS33B VPS35 VPS45 WDR45 WDR45B WIPI1 WIPI2 WLS WNT11 WNT5A
YWHAH ZDHHC15
